Transcription factor: RFXANK (regulatory factor X associated ankyrin containing protein)
Organism: Homo sapiens
Source: TFLink, small- and large-scale evidence (part 2 of 2)

Targets, continued:
R3HCC1L, VAV3, NUP88, FBXO38, ADGRG6, CENPP, KCTD11, GINS4, IFI6, SRSF2, POLR3E, AMBP, EFNB1, RPS28, TIGD5, CELSR1, LTBP3, CDKN2D, INSR, MTHFS, MRPS28, GORAB, DYRK1A, VPS18, BUB1B,
IFITM2, MAP2K1, PXT1, SLC39A3, DPF1, KANSL2, LRR1, NUDT16L1, NFKBIZ, C2orf42, SMC2, PMS2, REPS1, CDC37L1, CD7, RIF1, ZSWIM7, GATC, MALSU1, NAE1, TAFA2, ERV3-1, CDR2, PLEC, MR1,
HDDC3, MKKS, TAS1R1, ATOSA, ARL14EP, HNRNPUL1, SCAF1, MRFAP1L1, TM9SF2, RPL36, FBXL6, UBE2G2, ISL2, STAP2, TTL, TNFAIP3, RNF122, EIF5B, ZNF92, GIT1, SCAMP1, CHTOP, DDX6, GARRE1, SKIC8,
TRAPPC6A, CCZ1, ACSS3, ZNF704, USP30, PLOD2, SOCS1, IRF2, ALG8, DNAJB12, LIN7C, TRIM15, STXBP4, RMI2, NOC3L, WDFY1, STMN1, AREL1, ZNF76, TMEM268, TMEM131L, PGAP2, TOM1, LMNA, GPBP1,
RNF168, TMEM37, TTC8, SRD5A3, CTSB, STARD10, ADPGK, ZNF182, C8orf76, NAIF1, MLEC, CBX4, MTSS2, KRIT1, STARD3NL, DRC3, WDSUB1, FASTKD1, COLEC11, RPS20, TNNC2, MARCHF8, ACE, ZNF432, PALB2,
MAGOH, RABGGTB, STOML1, EIF1, TRIM26, LARP4, IKZF5, MIR1915HG, ARHGEF19, ZGPAT, TACC2, CIC, NEK9, NSL1, PARG, ARVCF, TIMM22, HLA-DQB2, KCTD7, SNAPC4, DISP3, ZNF212, ABHD17B, PITPNB, NDUFA7,
P4HA1, MORC3, PPP1R12B, PLCD3, STRADB, ARSK, PGP, ENKD1, WIPI1, HEATR5A, DIAPH1, TIGD2, COL16A1, STAT3, SGCE, MYO5C, RMND5B, NXT1, SP5, SULT6B1, OLFM2, GSTCD, CDKL4, CEP170B, HMGA1,
CHD8, NOMO1, PLCXD1, GDF15, CIAO3, AKR1C1, CDC50A, COASY, SEMA4G, XPO6, DNAJC25, PIM3, ZNF638, MYCBP2, ARHGEF10L, ALDH1B1, PRRT1B, GIGYF2, DPP9, SELENOO, SIPA1L3, NCOA3, ONECUT1, MLST8, HOOK3,
ZNF304, YPEL5, RBX1, PINX1, ACAD9, ALPL, FAIM, SIVA1, ZNF684, AIDA, DUS2, TASOR2, UQCC1, PIGM, B4GALT4, NASP, ATG12, GSTA4, LBHD1, KDM5B, TMSB10, SKIC3, PIP5KL1, MAP2K2, TMEM39B,
TIMCC, CLHC1, LAMTOR1, LMBR1L, EPB41L2, ABT1, PLEKHA8, CCDC13, SPACA6, ZBTB20, SURF4, POLR2M, METTL6, HPS4, HSPBP1, RFK, ETFDH, ZNF286A, ARID1A, FBXL9P, MRPS15, STX16, FXR2, ACTR10, C21orf58,
ERN1, DPH1, AP4M1, DLX4, CEP152, BHLHE40, FAM107B, SPON2, TOP2B, C18orf21, PEX14, GPS2, AOPEP, JRK, SCO2, POLR3D, ETFA, NUP214, RPL28, SMARCC1, DERPC, CCDC34, RPS21, ZNF800, COX6B1,
PTP4A1, EIF2S1, TIGD1, INHBE, ARF3, P4HB, ZNF423, MMD, TARBP1, HEXA, ERC1, ARGLU1, TXNDC12, KLHL42, MRPL11, ELOF1, RAD23A, DCP1A, DIDO1, GET1, KCNAB2, RHBDD2, IQGAP1, HLA-DMA, ATAD5,
KAT5, BTK, PGBD1, FOXP1, AKR1A1, H2AC4, RHOF, RELA, RGS5, MAMSTR, FRAS1, TMED2, YIPF4, DPH2, SPEG, UBIAD1, PRRG2, RAN, NOL10, ANKHD1, SNX21, SUGCT, SLC25A1, CCDC88C, NARS1,
DDX60L, ALCAM, ARF5, ZNF337, NEK7, SPAG9, FCF1, ZNF554, MCU, PSMA7, CENPX, SRSF11, CACNG2, MAP4K3, H1-2, VASP, MICAL3, TMEM167B, ZDHHC4, URB2, POU3F2, PHF1, NPDC1, MCRIP2, TATDN2,
PUM2, HMG20A, WWTR1, POLR2C, PTPRG, CYB561A3, SMC4, RXYLT1, KANSL1, CST3, DYRK1B, ZNF846, NAV2, STEAP3, COPE, PSMG4, PKLR, MMP23B, DNLZ, MERTK, ZNF572, SPART, KHK, RAB8B, KAT14,
RUVBL1, RAD52, CARNMT1, ISLR2, RALGPS2, GXYLT1, CDNF, PGBD4, RBCK1, NFX1, MRM3, SRP54, BRD10, RFC1, TVP23C, DYNC1I2, CHD2, KAT6A, PCID2, PARP4, RNF7, CDK5RAP1, IGFL4, PHKB, SCARB2,
CCDC82, NSD2, HELZ, C9orf85, ADH5, ACVR1C, DIS3, OSGEPL1, KANK1, NCKAP5L, NAMPT, NDUFV3, PFN2, MORN5, MRPS7, CATIP, RACGAP1, ACOT13, H3C1, FANCM, SDF4, INKA2, PUM1, FSAF1, ESYT2,
CALB2, TCEA2, CFAP57, EDC4, MYH9, AP1S2, SHANK2, MRPL13, HAUS6, CD46, RPS11, ZCCHC4, SATB2, ALG1, PDCD11, ERF, ACOT6, PMPCA, SIAH2, GSN, HES6, KDSR, NSFL1C, ZMYM5, FAM43A,
DCTD, THAP10, VPS72, UTRN, PDE6D, VPS25, NCEH1, ZFAND3, SLC37A3, SF1, FASTK, TMEM170B, ACBD5, FBXO33, CCNL1, MIEN1, SLC45A4, METTL8, TMEM208, LIN52, GOLGA3, ARHGAP17, NSG2, BCAS2, BNIP1,
SERPINB6, BUB3, WDR45B, FDX1, IL1R1, SEC11A, FIBP, RHOA, ALDOC, SIKE1, TSGA10, SEPTIN9, PPP1R11, SIDT2, PLPP6, DGAT1, GARS1, COQ8A, NCAPG, THUMPD1, MNAT1, VPS53, ZNF566, RPL3, HTRA2,
LEPR, TDRD3, KLHDC4, AP1B1, SPC24, NRSN2, ASL, SLC71A3P, C8A, SH3BGRL3, TRAPPC2L, LEMD3, CNN3, EIF3E, SMAD5, ITSN2, IMPA2, RNF166, TMEM170A, MKRN2, TOMM22, SPECC1L, CENPC, CATSPERG, CALM3,
ARPC5L, QTRT2, IARS1, ASB3, ODC1, ACSL3, CHP1, WWOX, EXTL3, KDM1A, RPS17, TSFM, GDA, MPRIP, SARAF, TRIM67, PPP1R10, LARP7, MANBAL, IFT57, CARHSP1, API5, ZNF140, RANBP1, GAK,
KBTBD4, SLC16A1, PGRMC2, CYP4F12, CCDC88B, NOB1, EGLN3, MAPK8, RGPD8, TPD52L1, CPD, NAXD, AGBL2, IER5, DNAJC27, SEC13, TOMM6, ADK, NUDT16, RAB11FIP3, VRTN, KRTCAP2, FRS2, TIMM23B, SKIC2,
CFAP52, ESS2, P3H4, TTC4, NQO2, PARD6B, KRAS, ERH, PRRC2C, PPP2CA, TMEM69, EIF4E2, FAM20A, SESN3, MARF1, ID1, TIMM21, FGA, CRBN, FTL, SLC25A28, IWS1, D2HGDH, CBFA2T2, GFM1,
SHISA5, LRIG2, PPIA, FAM3B, GCA, FMNL1, C1orf52, ACSF3, BLOC1S1, VPS13B, QTGAL, DDX25, RDH10, EFCAB13, CTNNBL1, RPS3A, AMER3, ZNF548, PLEKHA2, GTF3C3, METTL2B, CNPY4, NEK1, ACSL6, EXOC2,
DIXDC1, SPHK1, PIK3IP1, DCAF8, PRKACA, ERP29, CAPN10, ATP6V0D1, TCEA3, BRME1, GCLC, SNRPB2, TMEM191B, TSPAN31, RAB3GAP1, UACA, EMX1, HACD3, STK3, XYLB, HINT3, YWHAQ, FANCL, NFU1, MTHFSD,
ZSCAN30, PKIG, HAPSTR1, RPS19, KLHL18, FKBP4, VDAC3, TBC1D8, ZNF277, ZNF593, CETN2, RSPH14, IFNGR1, AHNAK, DROSHA, CCDC150, HNRNPAB, CRTC1, ROBO1, PPIH, CFAP36, TRIP10, MTAP, FBXO17, PHYH,
SNX12, UXS1, RUSC1, PSMD3, RPUSD3, VPS37D, OCLN, IL18R1, EMG1, ZNF384, TBC1D19, OSBPL3, NINJ1, ATF7IP2, FYTTD1, SPATA7, MCMBP, SRP14, SLC16A10, MAN2A2, LYPLA1, THEM6, ZNF319, MOSMO, ZFAT,
ABCA5, ASGR1, CCN2, RRP7A, APTX, FAM110A, AURKA, ZNF174, TJP3, ID2, SOD2, BCAS3, CPLANE2, CLCN7, HAGH, FAM43B, TAFAZZIN, LDHD, TIMM10, ATP13A1, GSTZ1, CINP, DUS4L, SYT14, CASTOR3P,
USP24, SLC5A6, CAMTA2, LNPEP, FH, ABHD12, ENTPD7, RPAIN, ELL, TTC16, ZNF30, CDC45, IDI1, SPRING, DDX24, PSMC4, KRTAP5-5, PDCL, HUS1, MTERF4, IFT20, TDRD7, ACIN1, RNASEK-C17orf49, SLC61A1,
B3GALNT2, RPS27L, ZBTB38, ERGIC1, EGLN2, E2F1, BCL2L12, UBE2G1, RBP4, SNRPD2, A2M, COX14, ABCC10, LANCL1, KTI12, TIMM10B, SLC66A1, NOL3, AZIN2, ADNP, YIF1A, PTRH2, TMED10, C4orf46, PSENEN,
CCDC91, ACO2, CHURC1, SUCLA2, FN1, KIAA2013, HMGB1, ATAD2, IFT54, AGMAT, CENPL, ATF3, CYB561D1, EVI5L, SHB, FDXR, NDE1, EXOSC6, EIF6, GLUL, XRCC1, PPHLN1, PHF19, RGS9BP, DNAJB1,
BCKDK, PLAA, TP53I13, MAP4K4, HSD17B6, BCS1L, DNAJB11, MLF2, WBP1, IST1, RRP1, ZNF658, MSH5, C4BPB, KLF7, PTCD1, TMEM50A, ETF1, PSMD9, HNRNPD, DCUN1D4, HS1BP3, TTC21B, TMED9, LONP2,
ARFRP1, SLC25A39, HIGD1A, CHURC1-FNTB, ZFP64, CFAP20, FNIP2, ZNF451, STN1, FXN, MRPS10, PPM1N, PTMA, UBE2Q1, AATF, ERI2, XTBD1, CABLES1, ISCU, LCLAT1, ZFAND6, DDX3X, INCENP, TRIM35, TMBIM6,
ZNF624, PDE3B, SYAP1, CENPE, HIPK1, TEKT1, CD300LG, HRG, FAN1, MAPK7, MFSD12, RNF220, CLIC4, POLR2I, NDUFAF5, EIF3H, LZIC, ACTMAP, SEC31B, ZNF326, ADSL, POU4F1, UBR5, GFI1, RRP8,
IL6ST, SEC22C, RNF139, DYNC1LI1, C1QTNF6, SMIM8, EIF1B, DSTYK, GALK2, ABCC6, HCFC2, BRF2, ELF1, ZFAND4, PTCH1, BZW1, CCNG2, MPND, SLC71A1, PDK4, RCL1, SERPINA1, CSNK1G2, HNRNPA0, KLHL21,
LRMDA, EXOSC5, TASOR, ERGIC2, CNIH2, NDRG4, SLC25A6, DRC8, BKGD, CITED2, OSCP1, YPEL2, KLB, AAMP, JMJD4, MACO1, THAP7, C2orf15, SAT2, MRRF, DUS1L, ADPRS, PARP12, USP28, BTN2A1,
SNAP47, TJP2, DNAAF6, ZKSCAN8, PPP2CB, SRGAP2, PIPOX, GPAT4, SHOC2, ARMC8, RPS8, ZC3H4, CENPK, POC1B-GALNT4, PPP1R3E, SLC25A51, MYOM1, SRP19, SAXO1, DHX16, ENKUR, PDIA6, SAYSD1, LMAN1, LRRC4C,
ZNF280B, PARP16, TNKS, FBXL18, UFD1, RPL4, RANBP10, UBN1, ARRDC4, TYK2, SNAPC3, SLC12A4, CHTF8, POGK, JAG1, PEF1, MCM6, OPN3, DPCD, HLA-DMB, RPS27, CYB5D2, ATAD2B, SLC44A4, HLA-DRA,
GEMIN6, GAS2, RNF20, SCLY, COX5A, NPHP1, SF3B6, DCAKD, AKAP11, ABLIM3, KIF9, RLF, RNF146, GMEB2, HLA-DOB, CALR, FOXK2, CCDC51, MRPS23, USB1, GAREM1, PDZK1IP1, MSL2, LRRC71, CCDC102B,
HAL, GTF3C2, CCT4, ZNF184, TCERG1, PRDX3, H6PD, CTSH, DRAP1, NOP10, PSMD6, HS3ST3B1, UGCG, RBBP6, IPO5, EFL1, SPTBN1, MED1, HID1, ZBTB1, SPRYD4, SPATA2L, STK16, ALYREF, VANGL2,
UBE2T, UBE2S, CNTRL, MRPL17, ARL4A, ERCC6, TMEM101, ECSIT, DALRD3, DESI2, UTP23, SOS1, EIF2B4, EIF5A2, GART, HERC3, SBDS, TLCD1, ASPHD1, CDC20, ACTL6B, DPY19L4, MTHFD1L, VSNL1, TTC33,
NUS1, C4BPA, PIERCE1, ZNF503, IFT52, TBL1X, ATXN1L, KIAA1328, RPL36A, ACLY, RXFP3, IQGAP2, SPTLC1, ZNF792, TSC22D4, YIPF2, LSR, ZNF219, TSNAX-DISC1, SNX29, PRKCI, DCXR, KCNC1, NKIRAS1, CENPA,
PPP2R5C, NOL12, SH3TC1, FSIP2, HMBS, DERL2, PAXX, GIPC1, MYO19, RPS29, OXR1, KMT2E, TNPO2, TRAPPC13, PPARD, TGFBI, BICD1, OAZ2, C2orf92, PLK4, SEC22B, MAP3K4, ALDH9A1, GLRX, FAM184A,
FAM216A, GSK3A, ATPAF2, VPS29, ATP7B, FAM168B, NDUFC1, NANS, ATP5MK, GPCPD1, USP12, ALG3, PSMD2, TSPYL1, CIPC, SAP30, SNU13, CHDH, CCNG1, NFIL3, LCORL, ENTPD4, TLE3, TMEM161A, ATIC,
PARP2, ATN1, RNF14, IRF3, PDXP, RBM17, ZNF225, ITPA, RGS12, CTU2, ZNF341, C14orf119, ANKRD13C, PDE4A, CDK11B, NDUFA8, ERLIN2, HMGN3, AMACR, NADK2, CEP120, TAB2, MLXIPL, YTHDF2, MAN1A2,
SNX25, GSDMD, CUL3, NFYC, SLC68A1, TSLIG3C, DNASE1, GTPBP4, RTEL1, SGO2, FBXO21, EMC2, NFKBIA, FLRT3, USP3, BTBD18, CWC22, FIRRM, AKAP1, SPRY4, PIH1D2, PPM1A, CDC23, CENPS, EAF1,
INTS10, RAD9B, SEC23IP, LYRM4, KIFC2, IMPA1, HARS1, CNOT7, SCNN1A, DDX47, KPNA7, DAB2, CPT1B, METTL9, TLCD3B, PDK1, NOAZFP, CCL27, SEC16B, SPG11, SPOPL, HOOK2, KATNB1, SRXN1, RAI14,
COPS8, RGS14, TGM2, CAPN7, MAT2B, PSMB2, GAPDH, PAN2, AZIN1, GRM1, EPG5, RAD18, DNAJC3, FRMD8, CCDC192, RXRA, RPL12, MARS2, LZTS2, GPR35, BCKDHA, RPL13, CA2, RUSF1, ANKRD9,
TFRC, PRKDC, H2BC5, TGIF2, TRMT61B, LSM10, CALM2, KLC1, PDF, CC2D1A, VPS33B, CD99, HJV, NAA15, FABP1, MED9, ITFG1, MEMO1, DLX1, SMIM26, WHAMM, ANXA4, SMC6, NEK4, REXO4,
SNRPF, DLX2, ZNF714, CHMP4B, GCAT, ZMYND8, PACSIN3, MOCS1, LRRC41, GAA, RAB10, MRPL2, CDKN3, APOC2, SYBU, SLC27A2, SUGP2, PINK1, LCA5, FYN, CCDC167, TOMM40, ZMIZ2, BTN2A2, RAB3C,
RNF170, PDE4C, DAPK2, ACTR1B, HABP4, FUCA1, KCNG3, EGR1, SAP30L, MISP3, HYCC2, FNDC3B, C19orf53, ARL8B, TMC4, AAGAB, SLC25A35, WDR31, NUP98, TGFBR3, RABL2A, ZNHIT6, NDUFB10, PTK2B, KAZALD1,
TIMM50, ITGB5, MYO1B, PRND, ZFP90, IDUA, ZNF236, CEBPA, ZKSCAN5, DNAJB14, MSI2, GTF2A1, LONP1, KCTD18, ARFGEF2, H4C1, CGB1, KRT19, MT2A, SAE1, MUC13, ELK4, PCGF5, ZNF589, NSDHL,
NUP93, C19orf38, RAB29, HLA-DRB4, PNRC1, EPHB4, ANXA9, GLI2, FTH1, NOL7, TREX1, TRUB2, EXOG, ITGAV, RPS26, SRCAP, GMCL1, FAM220A, CRIM1, SMURF2, SFT2D2, MAFA, RSBN1L, SPOCD1, DNAJB4,
MAPRE2, COX16, PTS, TANGO2, ADGRB3, PPP6R1, CUL7, EEF1AKMT4-ECE2, TTYH3, CENPH, FZD4, ENY2, FIS1, CARINH, DMGDH, ARMC2, CCDC15, POLI, UBFD1, GBX2, NTHL1, ZNF48, DPM3, BTN3A3, FARSA,
CDC42, CES1, PSMB3, NEDD9, TMEM97, ZFYVE27, DYNC2I1, TLCD3A, SNX15, ZBED4, CASZ1, GYG1, LMBRD1, SPIRE2, DAPK1, TBL2, RING1, SMIM15, HIBCH, SHCBP1, ATP5MF, AHCY, IAH1, ATRX, KANSL3,
TRAF2, MYL6B, GATM, ACTG1, SPOUT1, AP3S1, ESRP2, LYSMD1, MITD1, TIMM17B, COMMD1, GRIN1, PRCC, ZNF45, ASB1, CBX5, GYS1, EIF4A2, TXNRD1, IL17RB, RARA, C5orf47, SP1, SF3A2, ITGA7,
ZC3H12A, ZNF397, DCP1B, MARCKSL1, ITGB2, TMEM65, HAT1, RNF19B, ETV5, PRPF38A, ADGRF3, IFT56, NEMF, CNTNAP5, NUCLEOLIN, ZSWIM1, SUPT16H, PEX6, RESF1, TMEM231, PPFIA3, ZNF335, CABLES2, SLC46A1, NOTUM,
FOXJ3, DCAF11, FER, MCM4, PRDX5, FSD1, RNFT2, HEY1, PDSS1, BRMS1, UROD, ITIH4, WDFY2, DIABLO, SLC11A2, PTBP1, EIF3G, GAS2L1, ZSCAN12, RLIM, ELOVL2, SGSM2, ITGB3BP, MYO1A, ATF4,
ATXN1, ARHGEF37, SETD5, SLC12A1, COPS2, UBE2V1, SMARCC2, ZNF556, SEC61A1, RANGAP1, IFT22, HNRNPUL2, YWHAB, PGK1, EEIG1, EFHC1, LIN37, FAM91A1, MLLT1, HPD, PTPRN, TRIM28, ZNF607, SDCBP2, IRX3,
TMEM53, GPRC5B, UBAP2, MED25, SLX9, NSA2, USPL1, PAQR7, TRMT1L, HRH3, C1QTNF1, VPS54, NRP1, PYCR3, TAMM41, LSM8, LYPLA2, ADCK5, CNBD2, RBM8A, TANK, PDIA3, MGST2, OXSM, NHSL1,
ATAD3A, SEL1L, NSMCE3, TRMT2A, ALKBH3, ESF1, MRPS33, RIDA, LRRC49, XPO1, PDK3, LRRC23, CBX1, POU3F1, OSGIN1, GTF2H2C, HOMEZ, AARSD1, G6PC3, POU2AF1, CCND1, TCFL5, MRPL44, GLOD4, TGDS,
TPK1, TUBGCP3, GRIPAP1, HMGCR, H2BC3, FDPS, UMPS, DGKE, COPS7B, EHD1, SLU7, SCNN1G, CCDC86, SPPL3, IFT38, APBA1, ZNF121, RNF187, VTN, ATP5F1B, ALDH5A1, MLH3, TNS1, SNTB2, REXO5,
RPS4Y1, CYLD, SLC50A1, UQCC6, RNASE4, MRPL33, CMSS1, DNAAF10, TADA2B, FOXRED2, ZSCAN31, ANKRD2, GORASP2, ZNF91, CERS6, PCTP, FBXO24, MBD2, WDR24, SLC35E3, ZNF878, H2BC21, VTI1B, PI4K2B, LRPAP1,
BCKDHB, SEZ6L2, GET3, AMN, ZNF223, CLASRP, CLDND2, ZNF202, NCBP3, KCNH1, TRIM69, OTUD7B, CCDC87, NDUFAB1, MXD1, COA3, FTCD, COQ4, CCDC83, PIGU, TGIF1, TPH2, VAC14, SMG9, HLA-DRB1,
F11R, GPN1, RAB37, TTC9C, ANKHD1-EIF4EBP3, CYP21A2, NAT1, ILK, GFM2, CSTF1, CNBP, AADAT, DHX34, PTPDC1, MCM10, AHSA2P, CLK4, TIPIN, SERINC1, THAP2, ISG20L2, HYAL2, DGLUCY, ZNF23, RPL34,
SLC16A3, METTL15, ZNF70, SLC39A9, HOMER2, ATP6V0A2, PRDM4, EIF4EBP3, TMEM123, SYNRG, CYP51A1, SNX2, KLHL11, ZNF609, TMEM126A, THAP1, DDX27, ZNF430, TRPC4AP, SERF2, KDM2A, TPP2, IL4I1, SEMA3G, CPE,
RTTN, FAM187A, CLASP1, TTC39C, SF3A3, FMNL3, SLC2A12, B4GAT1, SLC9B1, CREBZF, ARFIP2, TPRG1L, PCSK1, PSMB9, RBM28, NELFE, SLC35E1, SRSF3, PEX3, CCDC134, APOE, PSMB4, ACKR4, ITPR1, RAB17,
GPR108, MISO1, KAT8, LGALS3, NDUFS2, SCP2, SNRNP40, GSDMB, HES1, ANKIB1, MOK, SLX4IP, STRN4, APOC3, NDUFAF3, TMEM181, CAB39, FAM135A, NPRL2, VPS26C, RPEL1, CPSF4L, STEAP1, PHTF1, RNF123,
LTBP4, ZFYVE26, ARFGEF3, COPS9, RARS1, TTC38, TIMMDC1, HELB, TXNDC9, RPL27A, RPL31, MGAT5, MLLT10, INPP5K, VEGFA, FRS3, ARMC1, CALB1, GPC6, STKLD1, GEMIN5, SNX1, ACTR3C, C3, ARHGEF17,
IFT74, RNF43, NUFIP1, NMNAT1, SSR2, WDR89, ATF6, GLMP, CEP95, H3-3A, CDC16, NAP1L4, TOB2, TAFA4, HNRNPUL2-BSCL2, ATR, HMGN4, SRSF7, NF2, DCLRE1B, STIM1, ST3GAL2, MAPK1IP1L, ABCB10, ENOSF1,
LRRC45, NET1, ALAS1, CCDC138, SRCIN1, EEF1AKMT4, MPLKIP, FKBP1A, TRMT10C, TTLL13, UGP2, PAXBP1, DHCR24, FBXO30, SLC66A3, SOCS4, TPD52L2, VMA12, CHCHD6, DAG1, DGKQ, TMEM63B, HLA-DPB1, TEX264, SLC25A25,
FMNL2, CPAMD8, KCNK12, DOT1L, SND1, PRDM10, CACNA2D4, RPS3, TAF4, MRPL40, RPS10, ACBD7, SINHCAF, TRMT112, LHFPL5, SNORC, IGHMBP2, OBSL1, TRAPPC8, SCNM1, MADD, WDR47, ZNRF1, GPR137C, CDH23,
MRPL27, ATOH8, GIPC2, POLR2H, GYG2, RBBP9, PDPR, TBCC, CSNK1D, AIMP2, NOL9, GGPS1, AHSG, ZBTB14, AGAP3, RTKN, PITHD1, KBTBD7, DXO, USP40, BCL7C, ZNF431, WIZ, STYX, TRMT6,
TBCE, FBXL12, CRAT, RPS6KA5, CCDC186, ATG7, PUS3, RFT1, SH2B1, CENPT, KDM4C, KIAA1217, FOXO3, OXSR1, HDAC4, SENP6, GINS3, ARMH3, DRG2, ABHD8, ATXN10, MAPK3, EBAG9, S100A4, PEX1,
OVCA2, PON3, GPALPP1, PROX1, C19orf48P, GUCY1A2, RAB42, TMTC4, TMEM33, UROS, MSMO1, ARB2A, RNF130, CYP20A1, ARFGAP3, C17orf75, PRPF3, FAHD1, CTDSP1, NOL8, UBR1, PTGES3L, SIK2, TMEM183A, ZNF324,
EMC3, CRELD1, GEMIN4, IQCE, CAST, PRKAB2, INO80D, CARD19, OLFM1, ERI3, ZFP36L2, FARS2, KCNB1, ADA, ZNF329, PDS5A, THTPA, FANCI, SPEF1, EBNA1BP2, ACADVL, ZBTB26, AFG2B, TMED1, SLC25A33,
FOSB, BTF3L4, AVIL, COQ6, BLOC1S6, EZH1, ZNF44, TMEM141, DOCK6, CGRRF1, AEBP2, GLOD5, GNB1, USP47, PDCD2L, HGD, RBM12B, CHCHD3, MAP3K11, HNRNPF, PTBP3, IRS1, DDX55, NOP9, SMOC1,
DTWD1, KRR1, USP36, NOP58, SLC30A1, PPP1R8, ZBTB37, TXNDC5, ZC3H8, YWHAH, NMT1, CCDC148, ZNF737, TXNDC17, GCN1, SEMA4C, RWDD4, RPL22L1, GADD45A, UQCC4, SLC9A1, SIX5, DAGLA, CATSPERD, ENOPH1,
IER3, TSG101, TRIM25, ZNRF2, SCN4B, DGAT2, CALU, SEC61G, WDR6, EXD3, CTU1, PRMT7, PURB, ASF1A, GATAD2B, DSE, ZDHHC21, NDUFC2-KCTD14, BARHL1, ABHD11, EPB41, ESPN, VDAC1, ARHGEF3, BNIP3,
SLC30A3, COPS6, TMEM179B, MARCHF5, PRRC2B, CCS, ANKRD36, IK, NLE1, ERICH6, TATDN3, ESYT1, CCT5, FAM161B, CPNE3, ZFYVE21, B2M, JRKL, KDM6B, TPRN, RFXANK, STX6, PIGL, ATL1, THADA,
RIOX1, TCEANC2, DLC1, ALDH6A1, APBB2, DNPEP, HLA-F, CASP9, JADE1, RHCE, LEPROT, SQOR, ANLN, LRIG3, MAPK11, AKAP8L, SHF, ZFP1, FBXL14, SYT7, BBIP1, TIGD6, CYBC1, AGGF1, SLC31A1,
DLD, RUMY1, TRMT10A, GLS2, ZFP37, UTP3, HK2, SPOP, DYNC1H1, MRPS2, MAEA, MDH2, RUSC2, TRABD2A, MGAT1, ARNT, OGDHL, FUZ, CTDSP2, TADA1, KCNQ2, MED12L, ACAP3, SPMIP6, FARP2,
EXOC3L4, BCCIP, CLINT1, NKAPD1, TMEM94, ZNF235, HLCS, HLA-C, MANF, SRRM3, NUP160, DNTTIP2, ARSB, ATP1A1, DNAJC11, YWHAZ, PSMA6, TMEM179, TMEM150A, MAPK1, ACKR2, C2CD2L, KXD1, DR1, INPP1,
C15orf40, VKORC1, RBM39, PCNP, TGIF2-RAB5IF, SPRYD3, HLA-DPA1, BHMT2, BAP18, GLYR1, GABPA, WSB2, ERI1, IER2, CEP164, ADGRA3, HBS1L, SLC25A36, KNL1, HEATR3, CLCN3, CANT1, STAG2, ESCO1, ISM1,
NUP153, GPBP1L1, TMEM177, KCTD20, PRKRIP1, MRPL34, PDP2, BAHCC1, SDK2, IL23A, STUB1, SHC2, LAMTOR5, SLC2A9, ZNF410, MIB1, NOP14, IPO9, TARS3, C8orf33, MFN2, CBFB, GPD1, ST6GALNAC6, TXN2,
PRH1, ZDHHC3, GRHL1, TOM1L1, MBNL2, BCAS4, IMPDH2, POLRMT, ECE2, NDUFAF1, TSR2, CHAC2, CA11, CX3CL1, RNF215, SNRPB, GRM2, C1GALT1, IRF9, ZC3HC1, TUT1, CDK18, RPN1, ANKRD54, MIF4GD,
PLXNB1, CTR9, CERS2, SLC25A42, MED18, IRF2BP2, NFAT5, AKR1D1, INO80B, ARHGAP26, RFX1, EIF4G3, MTF2, CACNB3, METTL22, TCF12, MAL2, ZSCAN25, MARK4, EARS2, ZNF875, S100A16, BSX, DNM2, NUDC,
PQBP1, ERMARD, CLDN23, TRA2B, MED27, GPER1, BCL2L11, TMEM238, EML2, ENGASE, TAS2R14, ZNF382, MBTPS1, ASAH1, LZTS3, TP53INP2, BABAM1, MRPS31, SRC, KLF11, DMRT2, SVOP, SFPQ, PRMT1, SESN1,
COG2, WTAP, VAMP1, IDE, DYNLT2B, TRAPPC11, SLCO4C1, EEF1AKMT3, HERC5, EEFSEC, NTAQ1, MVB12A, ABCC5, FBLL1, PRMT5, HDGF, ADRA1A, BRD2, ZNF426, FAM228B, WDHD1, MED15, UBXN4, TCTA, TNNT1,
STPG1, SMYD2, SPECC1, MYH10, TNFAIP1, DIP2B, ACTN4, UBALD1, DNAAF3, HIKESHI, CEP57L1, MEF2B, NBPF11, RUNDC1, BOK, G3BP1, SLC39A10, PSCA, FNDC3A, COX7C, ADD3, ZNF668, RNF126, MBNL1, GTF2E1,
MRPL38, PTPRS, INCA1, RAD54L, CBFA2T3, AP2A2, ZNF529, CCT3, PCNX3, ZBTB9, GAB1, SEPTIN2, SOS2, MAP4K1, RCHY1, C5AR1, PKP4, SPACA5, DBP, CD72, MOCOS, NDUFAF6, FBXO45, TAF13, FBXL13,
USP38, ZNF776, THRB, YARS1, NOMO3, ACADSB, TBC1D14, HOXC10, TRPM8, ZNF253, NPPB, PSMC5, SCAND1, RPS10-NUDT3, CCDC171, SQSTM1, WIPI2, RPS4X, FAHD2A, NDST2, ZMYND12, RHOB, ANKRD13C-DT, CWF19L1, COXFA4,
RNF138, BTBD19, INTS15, CDK4, SLC25A13, CHRAC1, MUS81, COMMD5, COG5, SULF2, DRC9, C3orf38, KRT8, ENDOV, GLRA1, CUEDC2, PRPSAP2, TCP11L2, SNX3, PPM1G, ARHGDIA, HSP90AA1, SERPINA10, SH3BP5L, RSL1D1,
HLA-A, ZBTB35, RPS27A, PSMB8, HMGXB3, GTF3C6, PIEZO2, PCLO, ZNF189, TRIB1, HECTD3, ATXN3, OGA, APMAP, DNASE1L1, MOGAT2, TAP1, ACAD10, PTPN23, KYAT3, RAB33B, USHBP1, PFAS, PACRG, PLD2,
RCAN3, ANKRD17, IPMK, UGGT2, MASTL, BPHL, PTGES3
